# MUCOSA

Organism: Homo sapiens
Source: Enrichr library TISSUES Experimental 2025
Set type: genes or proteins expressed in a tissue or cell type
Resource: https://tissues.jensenlab.org/Search

Genes (2450):
ZNF488, TM9SF2, CHAMP1, SUMF2, ZNF169, KLF4, NSUN2, COA3, BUD13, NANS, SCAMP4, MROH2A, MXD1, MANF, CHD3, MPHOSPH6, HOXA6, MARCHF10, STARD10, NDUFA6, TRIP11, MED19, TET2, RAB12, LRRC4B,
SSC5D, RPUSD4, NDUFA5, THOC2, EFTUD2, LEMD3, ALG8, ALG9, HOXD12, PROKR1, TET3, KLF3, CCT7, JUN, ARFRP1, KDM1A, PKNOX2, CRIP2, NDUFB4, PLA2G5, LRRC75B, TMEM154, CACNG1, COPG1, GABRP,
AIRE, MYEF2, FLACC1, FXR2, MOK, PAF1, MAGT1, ZNF593, CLEC4C, LRAT, HDAC10, FLT3, MMP12, MACROD1, UBQLN1, LRRIQ4, SMAD7, CACNA1E, GOLPH3L, RPA3, SNX16, CKAP4, FXYD5, DDX52, AKAP17A,
BLM, CEP72, UTP25, KRT19, RELA, PRDM5, MAML1, CDC37, PIF1, CAPN6, RAPGEF5, RAB9A, ISOC2, FIGN, IGF2BP3, PTGS1, BICRAL, TMEM143, NUP50, USH1G, STK26, TNFSF10, IFT80, CMTM2, PDCD2,
GARIN5B, PHF2, AGBL2, MYOCD, MT1A, HNRNPM, ERLIN1, RASL11A, MOSPD3, NAXE, ESD, CHD4, FSIP1, AP3M2, NDUFB6, TIMM17A, LYSMD3, CSTF1, ZNF709, FAM222A, RPL23, UPF1, RPS10, CCDC198, PGRMC1,
SAFB2, ARL6IP6, BMP4, GINS1, SPATA9, SLAIN1, OXER1, GAR1, HTR1D, ATP5PF, MTA2, CREB3L1, DACH2, DCTN2, ATP5F1A, PTCH1, TRIM23, DDX60, FJX1, UTP3, OR4K15, DNAI1, ECHS1, SRRT, CFAP20,
AIF1L, RPN2, KIF11, MAN1A2, TUBGCP3, KDM2A, ALAS2, OSBPL1A, TRIM44, SRPK1, LPIN2, WBP4, MYD88, PPARD, STXBP6, UTS2B, TRH, SERPINB5, HAUS8, ATAD3A, TPPP2, DRC11, SYPL2, TBK1, GJD2,
IRX1, CDC25C, MECR, FHIP2B, GPR173, NUDT17, DSC3, DSG1, BCL9L, GALNT8, GPER1, ZNF3, SON, RAB3GAP1, SMTNL1, SUPV3L1, ZFHX3, CT83, ZDHHC17, PTPRM, PPP1R12C, FCHO2, ZNF544, ZDHHC23, PYM1,
LAPTM4B, H3C7, RMDN3, IRX6, ZSCAN22, FAM174B, PPOX, JADE1, PPWD1, PEX5, VBP1, PURG, LMBR1L, ZFAND1, PALB2, FAM3C, USP6NL, NCK1, DDX47, DPPA2, NIFK, CCDC186, CTSA, ANAPC5, XRN2,
GALNT1, KYAT3, TRIM73, ZSCAN30, RAD9A, MAP6D1, STRN3, ZCCHC17, APLP2, ERH, GLTP, SLC20A1, TMED1, VPS26A, SMCO4, CEP350, ATXN1, NUSAP1, TRAPPC1, AGPAT5, DNAJC9, IDUA, TOMM20, SGPP1, ZNF668,
PROKR2, ADGRG4, LLGL2, VAMP7, SERINC4, LGR4, MTMR12, PIGR, FRMPD4, MAPK6, JAG1, USP20, VPS37B, UNG, KCNJ6, GATA6, SCAMP2, HDAC2, DCHS2, PUM1, PCDHA6, DMAC2, SMN2, RAB2B, SEMA6A,
TMPRSS9, NLE1, MPP7, PELP1, RPL26, RNASE9, BET1L, B4GALT2, RPL28, RASSF8, ADH7, DISP3, ATF7IP, REL, MED4, AXIN1, NUTM1, PYGO2, PRR15L, WASHC5, SHISA6, TAFA2, NUDT18, EPHA6, KRT77,
RBL1, RPL27A, PREB, ATRNL1, SRRM1, HNRNPAB, CALU, TRIM25, PSTPIP2, OCIAD1, TOP1MT, ROMO1, ALDH1A2, RBCK1, PALMD, ZNF687, PTCH2, ZNF428, DNAH10, THEM6, DTWD2, SERINC2, TIMM13, TRMT61B, INPPL1,
BRF2, PRDM11, FAM50A, PAPSS1, DYNLT2B, ZNF608, GLG1, ZDHHC5, SELENON, CDH23, STK40, MBD5, S100Z, ALDH3A1, SNX9, RPL14, MUC16, NOP58, VASH2, H3-3B, TTC19, MUC5B, PLAAT5, RASSF4, TPD52L2,
DDIT4L, GPR132, RGS14, EPC2, ZC3H18, POLR2H, RUVBL2, DMRTC2, RPL10L, LRRC37B, MCCC1, ZBTB45, DDB2, PIH1D1, TOMM6, TYK2, CFAP157, CCDC69, NYNRIN, OCIAD2, GSR, TCP11L1, ZNF185, ATM, MTCL1,
TALDO1, COMMD3-BMI1, VWA2, OR10Q1, IL1RAPL1, ARSD, NCOA1, MRPL53, ZNF792, CAMKK2, ZNF451, COX6B1, RPS15, SPATA17, EIF3J, CNTN5, APMAP, GATA4, COL9A3, ANKRD13D, ACTL6A, RALGAPA2, NDST1, AGBL1, LRPPRC,
NEDD1, PSMD13, PPAN-P2RY11, CRNN, GNL3L, NF1, UQCRC1, TAF15, CCDC9B, CCNG1, ISCA2, ZNF232, H4C7, DNAJB14, ARF1, EMC3, TOMM22, KRT5, SETDB2, RSKR, IDH3B, KIF21B, KRT24, TDRD3, SNRNP40,
SLC38A7, PHF14, HSPBP1, KIAA0586, SUN2, TPT1, RPS20, MAML2, EMID1, GRK3, TMEM182, GRAMD2A, RPL32, TRIM29, GJA1, TIMM17B, POLD2, ATG4B, THOP1, SNAP47, INTS1, LHX6, PRKX, SLC39A9, DEUP1,
ZMYM5, ITGB6, POLRMT, MRPL52, PCMTD2, ZNF347, TMIGD1, STK33, TSEN34, ADPRS, ADIPOQ, CKAP5, GALE, RARG, FA2H, PRAG1, RARRES1, FKBP10, PAK1IP1, OR2M4, TSR3, TRMT2A, RBM34, ORAI3, RBM5,
SNRNP48, F13A1, HDAC4, ABCG4, ECE1, LGALS1, JADE3, CENPU, RPS3A, RBM8A, SYT5, COL20A1, FMR1, PFAS, CCDC15, PDE11A, HIBADH, ZNF134, GRPEL1, SETD4, ERCC1, SLC41A3, CYSLTR2, LRRC57, TM9SF3,
SEPTIN9, MICALL1, PIAS1, SEPHS1, BLOC1S6, TRPM6, ACSL5, EIF3G, FAM177A1, FKBP14, SUMO1, ISG15, YIPF2, MAK16, KLHL14, GLIPR1L2, PTPRQ, PSKH1, HEY2, LNPK, DHFR2, ACSL3, ZNF80, SRRM2, FHIP2A,
SH2B3, ENHO, PDCL2, EGLN1, TAF5, PRDX1, TMEM132C, POLR3B, CCDC43, XCR1, DNAJC21, RBM42, DRD1, WFDC2, RNF26, PLEKHG4B, FAM180B, DHCR7, GLYR1, DALRD3, KLHL25, RLIM, NAT16, TRIM35, ATP5PD,
CD81, EVC2, SETD1A, NMU, CRABP1, IP6K2, RBL2, ZNF540, ESRP2, ARL13A, RPS3, TRIM68, ANXA11, NOP16, GTF2F1, BCL2L11, OR2D3, PRR12, DDX41, DNAJC2, AP1G1, SCPEP1, FARSA, MS4A10, AP5Z1,
ABCD3, SAMHD1, CWC25, DUSP14, PITPNB, CSNK2A2, RPL13A, MTA3, ZNF518B, TMEM67, MCTP2, WDR81, CHD1L, CAPN1, ANKRD33B, A2ML1, CLEC4D, BORA, CDKN1C, GTPBP10, KRTDAP, A4GALT, SLC35H1, EIF2AK1, MTUS2,
GOLIM4, OR4C3, RSF1, PIK3C2A, POLR3F, BAG5, CCDC88B, MGMT, NOSIP, LEKR1, CHAF1A, KIN, CCDC141, AMN, LRRC74A, CPA5, DNAJC7, ELMOD3, UCN3, ANAPC16, KCNQ3, NCAPG2, TCF25, OR51M1, GGA1,
MCOLN1, POGZ, SRSF6, QSOX2, PLPP3, KCNMB1, EP400, CIAO3, CPNE2, RRN3, STARD13, GPR161, MSMP, NT5C, CDC73, SETDB1, NUMB, NBEA, ZNF831, SART3, AIM2, CDYL, CCNT2, NOL4L, ZNF268,
CCAR1, TANC2, MFSD6L, DNM2, ILKAP, PLA2G4C, CLEC11A, NSFL1C, PGAP2, ENDOU, YWHAZ, EIF3CL, CDS2, SKIL, ZNF844, RPS6KB2, NELFB, GLYCTK, H2AC12, EIF3F, GABRA4, MRPL16, H1-3, COG5, CD151,
TUBGCP6, TUSC3, CCDC12, NDUFA8, EIF4G1, HNRNPA3, SERTAD2, S100A9, TMOD3, SEMG2, SOX2, ANKS1B, MON1B, PLXDC2, HNRNPA2B1, ANO10, HNRNPL, DRAXIN, LPAR6, KSR1, NECTIN3, TENT4A, H1-2, TMEM35B, SCD,
GSG1L, RPS12, ZEB1, ZNF48, HADH, FST, ITGA11, SEC24D, DERL3, FAM186A, TMEM150A, TTLL6, ASCC3, PSMC6, BAK1, COX5A, MRE11, CNTD1, ZGPAT, RPS4X, AMT, GPR62, LRRC26, CCDC9, BAG3,
PAICS, INO80E, SSR3, GAA, LRBA, COX5B, PGM2, ZBTB44, ALYREF, CC2D1A, NCOA5, MSX1, ZNF207, NT5DC4, FAM47E-STBD1, MSTN, TEAD4, ABI1, EPCAM, FAT4, MEF2D, ESR1, CGNL1, GCSH, MPPE1,
MRGPRE, OR6B1, SMARCAD1, ATIC, MMAA, RAET1E, KMT5C, POU2F1, AACS, DHTKD1, RAB30, FAM131A, ITGA7, NR5A2, TFPT, KLF7, TBC1D24, TMC4, HS2ST1, CREBL2, XRCC4, G3BP2, TTC33, MICOS10, FUNDC2,
INIP, ATP7A, TMEM231, EPHB3, SLC35A2, INCA1, SERINC5, UQCRFS1, NDUFAF7, HSPA14, KRT38, ZNF250, SLC25A30, SHLD2, TPST1, AAGAB, CIITA, IL7R, SH3D19, PRPF6, MTMR2, ZFP36, FSIP2, TMEM9B, APH1A,
RPS25, EFCAB14, FUBP1, RNF14, S100A8, ZCCHC24, PTPN11, RPS6KA2, IRF2BP2, SH3GL1, KLHL5, RPS21, TMEM176B, DNAAF2, PKP1, SLC12A7, ROBO1, SLC39A8, MBTPS2, PALS1, SH2D1B, ZNF146, HOXA4, CHCHD3, MCRS1,
HIP1, SLCO1B1, ARMH3, ZNF18, TIMM10, PRPF19, BARHL1, MICU1, BEX3, FZD4, CCDC40, CMTM6, CUX2, HNRNPD, GYS1, TDRP, LNP1, FOXO3, ARL6IP5, CLDN9, CWC22, FASTKD3, HDAC9, TMC2, PRR15,
ANKRD30A, NDUFAF2, APTX, CDC16, BACE2, BCLAF1, LYPD3, AKT1S1, CHCHD2, PIK3R4, NFKBIB, CCDC137, MRPS22, TRIM37, LRRC59, OR51T1, GCDH, KDM5A, MRPL39, NUDC, MMP16, ERCC3, FOS, GLI2, CCDC159,
DUS1L, EDF1, TNPO1, PLPP2, GLT8D2, PABPN1, MRGPRD, USP47, ZNF609, OCRL, DSTN, ARL3, PQBP1, NWD1, COG7, TRABD2A, PDZD9, TIPRL, CNDP2, RAB22A, KRT86, POU3F4, STX18, POLD3, GPR27,
GFPT2, FRS3, MYCBP, SUCLG1, CCDC157, LRFN2, IL36R, C1QTNF2, TAS2R42, DDAH1, POLH, LARP4, PACC1, LMNA, LRRC73, TLX3, CIMIP2A, GALNS, RNF115, CAV2, MED8, ZNF181, FRAT2, BLVRB, PRDM8,
KLHL26, ZNF454, CENPE, SCAF8, CABP5, ANXA3, CSRNP2, ZNF570, DBN1, ZFHX4, ANKRD49, MCM3AP, NKX3-2, GEMIN5, MIF4GD, NHEJ1, CNNM3, CCDC25, TRIM49C, SEL1L3, EXOC7, CANX, YKT6, CSNK1G1, KHDC3L,
CFDP1, ZBTB7B, PRDM14, SEPTIN10, MXRA8, PITPNA, ADNP, SREBF2, CANT1, CCDC124, AGAP2, CCDC7, PPP1R8, UGDH, RHCG, CRISPLD1, FBXO46, UBTF, MCIDAS, IER3IP1, EIF4A3, SERBP1, LSM12, EPHA10, RPAP3,
COG6, FAM193B, CCNG2, FXR1, POGK, JAM3, LUZP1, RNF122, ACYP2, DEXI, SLC38A11, KIF23, SLFN5, RRAD, ABCA5, OTUD7B, EPS15L1, SKIC8, AKR1C3, NPM1, CHMP7, GRM5, METTL21A, PUS1, FFAR3,
BCAT2, GLS2, DCDC2C, LGI1, SF3B3, BICDL2, DCN, ZC3H14, SUMO4, CKS2, SRSF11, CYP46A1, CAB39, EML2, OSBPL11, SNAPIN, STAU2, AARS2, ISG20L2, XPC, ZNF646, SARNP, ANKAR, RER1, IRF2BPL,
IFT20, FKBP15, COX7C, MX2, SLC34A2, RNPEP, IRS4, GET3, RIC1, PER3, RAB5A, PAXX, WAPL, DNAJB1, NIPSNAP2, JMJD6, CMAS, AQP3, GVQW3, SHPRH, PDE12, JPT2, SF3B2, USP22, SRFBP1,
ZNF839, MMUT, STEAP1, AP1AR, YPEL4, SLC36A4, CDCA2, DNMT3B, TSLIG3B, AUH, ASAP2, KMT2A, SEMA3E, ARL13B, HAUS1, EDA, ZNF740, UBE2H, MAGI1, ZC3H15, PIK3C3, GPR139, CDH4, LAMTOR5, RASAL1,
CLDN6, TMEM87A, KRT37, EWSR1, COX6C, TFDP1, POLK, RPSA, CCR9, HMGB1, PNKP, EPHB2, RANGAP1, PCDH18, SZT2, ZNF45, ZNF474, NMNAT3, PLD2, CFAP299, FDXR, GID8, ZC2HC1A, KCNE1, ALKBH4,
IL1A, U2AF1L4, ZBTB34, TPD52, KRT75, SPTY2D1, SLC68A1, GMEB1, ANKRD34C, INTS12, PATL1, FAR2, GRAMD1C, UNC93B1, POMP, NXF1, PLXDC1, INTS10, NOL7, ZNF467, RXRB, S100A2, SNRNP35, CENPI, ZNF44,
SCEL, ABCA10, CHI3L2, NOAZFP, MAN1B1, ACSL6, NFKBID, NHP2, TGOLN2, ELAC2, GZMB, TRAF7, TECR, TXN2, U2SURP, HSP90B1, N4BP2L2, MRPS11, KDM3B, NEURL1B, RPL27, NMT1, ALG13, SAMM50, KIF14,
SCUBE3, PVRIG, CORO1C, MCCC2, TMEM259, AUP1, SNTA1, ECD, GBA1, HNMT, ABCB9, RPS6KA1, DPAGT1, ZBED4, PCNT, RMND5B, LARP4B, BUB3, PHF3, OGA, TP53AIP1, SCRN3, ZNF830, RFX5, PTPN2,
TULP2, AKAP7, MAGEH1, SLC37A2, LMAN1, PKP4, ATAD3B, SLC37A3, FUBP3, CCDC85B, ASDURF, IRAK1, SLC1A4, RTF1, COQ8A, SGSH, DOK4, ZSCAN29, TOP2B, CDC25A, MTMR10, HIPK2, DAZAP1, CST3, ELP5,
RIC3, BAZ1A, PITPNC1, BMF, CBR1, MPHOSPH8, FIS1, TNFRSF1A, BICRA, MRPL20, DEK, CYBRD1, ABCF3, CNOT12, CETN3, SHTN1, ZNF672, RAB7A, TUFM, ALAS1, ZFAND6, NUP155, BOLA1, MORF4L2, CLDN15,
FAM53C, TRIM67, RAB3GAP2, RGS6, CACNG5, ZNF395, RPL26L1, VPS37C, JARID2, NUDT1, TPH2, GCC2, MACROD2, ZNF507, RNF114, H1-1, TFAP2A, MGST2, TBL1XR1, MAPK1IP1L, ELF3, TRPV2, REXO2, PLAAT1, PCDHB10,
PHKA2, SPECC1, COL13A1, KRT34, SMIM7, KLK10, FUS, IRAK1BP1, ATRIP, GTF2B, SUSD6, LRRC4C, PPP4R1, SEC31A, DEFB125, WRAP73, SDHAF4, TRIM69, BLVRA, TRPA1, GCH1, RNF13, CRY2, DRC7, TIMM9,
MMP10, ZFR, ATP5ME, IDNK, CREBBP, CCP110, PLAAT2, PPM1G, RERE, SDSL, VPS72, NFYB, SMAD5, ASCC2, MAML3, TRAM1, RNF220, GATAD2B, BIRC7, RALY, BRIX1, FAM78A, TPGS1, CTNNA1, XAF1,
RPS5, DYM, BUB1, ADGRG3, ZNF75D, CHD9, TNFSF4, RHPN2, WNT8A, KHDC4, ZC3HAV1, FKBP7, YTHDC2, RPL36, ADIG, UBXN7, ALLC, KIAA1549, SURF6, TBX19, PDK4, ZBTB35, ZSCAN2, REP15, SRSF1,
PRICKLE2, PTAR1, VPS37A, MSI1, DZIP1L, CABP7, RPRD1A, TWSG1, NEMP1, HSF1, RSL24D1, SCAND1, MRPS26, TMEM230, FSTL5, GMNC, SS18L1, ZCCHC3, PDCD1LG2, MAP3K4, IVL, KAT6A, DOK1, SAP30BP, KIF2C,
N4BP2L1, RGS4, STAU1, CLYBL, AFAP1L1, SLC24A4, ABCB5, STAC, SLC38A4, TARDBP, GSC2, DUSP15, ASRGL1, KANK4, TJP3, GSPT1, DPYSL4, H4C15, LSM14B, SPX, MRPL4, PSMB1, IKBIP, CYSRT1, CLDN8,
SLC4A9, SLC6A14, SF3A2, SNX21, PBXIP1, CLINT1, NUFIP2, TLR7, RBM17, ADAM29, NHS, RSL1D1, HPS3, CNIH4, GLYATL2, TRAPPC2L, ARID1B, CES5A, GOLGB1, RIMS2, CLSTN3, RIOK2, ZNF707, PIH1D2, DMRTA2,
URM1, PDE4D, RBBP7, WDR73, ZFPM2, TTC1, GASK1A, OBP2A, MYBBP1A, GBGT1, GPBP1, PTRH2, LRRFIP1, CDH20, FKBP3, ALDH4A1, BEND4, SVBP, MRC2, CPNE3, LYRM7, TRABD, UBXN4, QARS1, PEX11B,
ZNF296, IQGAP1, PSMB6, TREML2, DMKN, RB1, GTF2E1, USP9X, PSMB7, OXR1, MFNG, PRMT8, KRT13, RPL35, LRRC69, TRPC1, MDH2, NME3, PIGQ, IL15, FUT4, NDUFAF4, IGSF11, EIF4B, PHF23,
KNTC1, ZMYM3, LKAAEAR1, GPSM1, MCF2, ABCE1, BTBD8, SACK1G, IL1RN, SMARCC2, ZCWPW2, ELF2, BBS9, INPP5F, PLAAT4, NUP188, DCTN1, TRIM33, DRG2, PSMC5, GPC6, MTCH1, CPT1A, MINK1, TUBG1,
FAM117A, CDT1, ARMC9, SAMD10, NOP53, PSMF1, KIF16B, RHBDL1, CTPS1, RAB6C, KRT40, ZBTB39, FSTL4, YY2, TMEM26, PPEF1, PSMD2, HIP1R, TMEM156, MAP1S, P4HTM, EFNB1, BNIP3L, MDM4, CST9,
EXOSC3, GPAT4, QRICH1, KTN1, ELL2, ZNF142, POLD1, EXOSC2, STAM2, CNTN4, ANKRD39, GM2A, THBD, CSTF2, NIPAL3, SWI5, S100A14, PRC1, RSRC2, VMO1, LNPEP, OAS2, LYPD1, RABEPK, TIMCC,
PTPRD, SLX4IP, ARHGAP15, SPICE1, SMPDL3A, MRPL19, HACD1, GPR75-ASB3, ZNF561, DR1, DNAJC15, NVL, PRRC1, PHB1, RBBP8NL, SNCA, ZSCAN16, TRIO, ZNF628, TXLNA, UQCRB, EN1, GJD4, RSPH14, PLK2,
ZFYVE16, NLRP11, DIS3, KAT5, LPCAT1, RAD21, SCTR, GSTK1, SIRAL2, NLRP4, PTPN13, STEAP3, PPIL2, JDP2, B3GNT9, NDUFA3, TMEM181, PPIG, RPS16, WASHC4, BUB1B, LDHAL6A, TFDP2, ZNF559, HAT1,
MEPCE, ARFGAP2, KPNA6, THRAP3, YPEL2, DGLUCY, KIAA1217, CES2, CDKAL1, KRT83, HNRNPF, RABL6, USP42, ARL6IP4, MYOF, PPEF2, HCRT, SPAM1, EIF4H, PRMT1, CMBL, ZIK1, RASGRF2, RANGRF, CD2AP,
DDO, IFT22, ARFIP2, PLA2G4E, HDGF, ELP3, URB1, TMEM45B, UQCRQ, SAFB, ZFC3H1, RASSF1, VASP, HMG20A, LRRC47, SHQ1, KRT1, CACYBP, MRPL23, HESX1, KRT6B, ZNF384, SQSTM1, CHTOP, SLCO4C1,
RPS7, EXOC5, YBX1, SBNO1, MYO5B, RDH14, LZTS2, LY6D, TM9SF1, PPP2CB, SLC41A1, GNPTG, RAD51B, TIFA, FGD6, PCDHB12, BICC1, PNPLA4, GLOD5, NCKAP5L, TKT, YPEL1, ERP29, IQCE, FBXO33,
TMEM47, SPINK5, LEMD2, TMEM233, KDM7A, TAAR1, TMEM109, H2BW2, LMAN1L, WNT7B, ETV4, SLC6A5, H2AP, PHOSPHO2, SIGLECL1, KRT36, RBM22, RSPH1, CDK9, ACHE, PHF10, EXOSC10, DYNC2H1, LMF1, HDX,
LTB4R2, COPS5, NAA40, STK16, UCP3, ZNF804A, ETFB, CALML3, RNF19B, OR4X2, ARHGEF38, CALCRL, MRPL1, LIN9, ELMOD2, AKAP13, VCF2, PPP2R3C, TGM5, PTPN12, INTU, SMOC1, SYF2, MRPL45, CLPX,
CNOT4, PACS1, NR3C2, ARHGAP35, BAIAP3, SNRPD2, MARF1, CAMLG, EDRF1, KLK8, BSG, AMFR, PPP1R14B, PADI3, PHACTR3, MTREX, ZNF22, NELFA, SNX33, NOL11, PYURF, DUSP10, POLR1E, MN1, ACO2,
KLF16, NPR1, RPL5, BYSL, GPR150, POLR2F, SLC38A10, FAM13A, SPATA2, GDF10, EIF2S2, PLEKHA7, PCCB, PPP2R5E, CDK12, NCAM2, MPHOSPH9, ITGA9, NIT2, GOLGA3, SGMS1, CDK17, GPR21, BAG4, ACOT6,
KARS1, GPR3, ABCC10, COX8C, CLXN, KIF3B, NQO1, NONO, TUSC1, RNF214, CARD10, RESP18, CELF1, ZMYND19, ZCCHC8, DSCC1, IL5RA, RIGI, TPST2, EIF3K, PBRM1, MAU2, GRK7, ALCAM, MAB21L3,
RAB28, POLR2B, ETV3, PFKP, NHERF2, ANXA1, VPS29, FABP5, BRD1, ZNF614, COG8, CALHM3, AGR2, PRPF31, ILF3, TMED4, TSPAN6, ZNF70, RAB41, FAM53B, GLO1, GSTCD, CAPNS1, TOM1, SF3B6,
RBMXL1, PABPC1, IKBKG, PPP2R3A, MLF1, PAFAH1B1, ELAVL1, DSTYK, SYT6, ZBTB10, XK, ALDH6A1, CYTIP, EPS8, PSME3, ITFG1, SDR16C5, RCOR3, COLEC10, CCDC91, DMRTA1, PHF5A, CNTROB, RAD23A, MBOAT2,
ITIH5, DCTN3, DCC, PPA1, ADGRG5, LRTM1, SLC51B, TSPAN15, POLA2, PHC3, ST6GALNAC1, TXNRD2, ZNF669, PDS5B, ROBO3, AIFM1, EEF2, PCBP2, ANKRD31, PRPF4, G3BP1, ITSN2, WNK1, RUVBL1, EVI5L,
ENAH, NAE1, TEX9, SNAI1, TREM1, ANGPTL1, NAA80, KCNE5, AIMP2, POLE3, HOXB9, KRT6C, SMTNL2, BCL2L2, FAM78B, CREB1, TRAP1, GCC1, RPS23, DTNB, HAL, TMEM17, TRAK2, PARD3B, PHLDB3,
FGFBP2, OXSR1, ILF2, BHLHA9, POU6F1, CENPA, PHF11, CD9, VCAN, ZNF615, FES, H1-0, WBP1L, DERL1, DNAJC1, VAPB, SENP8, RGS19, IBA57, TBCA, ARHGAP12, CFAP70, ANKRD12, WDCP, ZBTB20,
GBP4, XRCC6, TTI2, RPN1, FGFR1OP2, HEXIM1, YJU2B, TSG101, HCCS, FGL1, TDG, PLS1, MAP4, SF3A3, TSHZ3, PSPC1, POPDC3, DNAJC13, SYT13, NUDT14, SYAP1, SLC38A2, SYMPK, SLC26A11, ZFAND2A,
LSM6, PCDHB11, KCNE3, H1-4, GIPC2, AKAP8, ORM1, STAB1, ADAMTS10, SAMD14, NTHL1, TMED9, CARD8, XPA, NAP1L1, HNRNPU, NT5E, ZDHHC12, RNF141, PIDD1, C1GALT1C1, PPP2CA, ACSM4, CLIP2, COPS7B,
NUMA1, ERLIN2, METTL21C, CABP1, HGSNAT, FEN1, TTLL1, SMCR8, SLC25A27, ADAMTSL5, TMEM184C, TMEM200A, DUOXA2, PLEKHM2, FMO1, INTS14, PITX1, CADM1, CSRNP3, ZDHHC6, CYB5R1, TRAPPC3, OR1Q1, ARHGEF3, RBM41,
LDLRAD4, ABCA9, ST20-MTHFS, PAPOLB, TMEM8B, SNX30, TSHZ1, MDM2, LAMP5, HSPA9, PCNP, DMRT2, SRSF2, UBR7, MITF, AKAP1, RUFY1, PPIC, UBE3B, FARP2, GANC, HEMK1, TRPM7, ZNF514, ITPRIPL1,
GGA2, SYNCRIP, EIF4A2, DACH1, KIAA0753, YPEL3, TOPBP1, CARTPT, TXNDC5, UPF3B, DQX1, ADAD1, YTHDF2, TCEA3, THOC3, PTPRR, CYB5B, PI4K2B, COLEC12, THAP11, GPATCH2, AQP11, CRELD1, SH2D5, TMBIM6,
SPRR3, LMNB1, YPEL5, FAAP24, OXCT2, ASTL, ANKS1A, MYSM1, C1GALT1, H3-4, RAMAC, TRIM7, TGM1, SYPL1, CES1, CTTN, ST3GAL6, DAPL1, CEBPZ, TMPRSS11B, NLRP7, ZNF76, PGAP3, RBM26, ADRM1,
TAS1R1, EMCN, ZC3H4, SAYSD1, SAXO5, KRT33A, GOLM2, KLRG2, ERCC5, HEATR9, GDPD2, RNF24, AZIN1, NOBOX, PPIE, RTRAF, TLR9, LIMS1, SEMA3G, MRPL42, PNMA3, HDGFL2, EME1, PPIB, PI3,
ZNF362, IL36RN, FKBP8, BTAF1, TSPAN32, SURF2, MYB, H3C13, KANK1, SPCS2, THUMPD2, CDC14A, LRRC8C, IFI30, LTBP4, LHFPL3, CCDC68, TMEM165, IMPDH2, DNAJC16, STX11, DNTTIP2, TLE1, MCM10, BCKDHA,
BORCS7, CCDC28A, DCAF11, FIBIN, WEE2, KAT6B, CTPS2, DSG2, GNPTAB, CASTOR2, ILRUN, ATP13A2, SPINT1, MAPK8IP1, PNPLA6, CCNDBP1, KRT6A, TLK1, SENP7, PLAAT3, GTF3C1, PCCA, HARS1, PEX19, TTPAL,
GTF2I, FMNL2, ZNF397, SMAD9, CDCA7, CELSR2, CAMK1D, LYPLAL1, SPTBN1, DHX36, SSBP2, ASTN2, DCP1B, CAPRIN1, ZSCAN20, PUF60, HSCB, ZNF300, SH2B2, LRRC18, SHISA5, OSTM1, CECR2, LYPD2, TULP4,
HNRNPC, ZRANB3, DHRS1, GRAMD2B, SF3A1, PROM2, CTDSPL2, TRA2B, ERMP1, HNRNPK, KHDRBS1, PHF6, ZNF562, MFAP2, LONP2, ARFGEF2, CCR3, RASSF2, MOGAT1, PRKAR2A, RPS14, HMGN5, POLR3E, THSD7B, ZKSCAN5,
NADK, H3-5, VANGL1, ECI1, ZNF644, RNF43, MTFR1L, TNFAIP8L2-SCNM1, GABPB1, OTP, BPNT2, GAB4, TDRD1, ZNF165, DDX23, NPM3, LGALS7B, RAB6A, CAV1, IGFBP6, UBA3, LXN, TMF1, EVX2, PCGF3,
BNIPL, TEKT2, CRY1, DHX9, CCDC158, SPART, LPCAT2, SYNRG, RBFOX2, GMFG, BHLHE23, RFX3, VAV3, CCDC88C, UBA2, PMCH, LSG1, TADA2B, VWA5B1, TMED2, OAZ3, CPSF3, BICD1, KRT33B, AGL,
NMNAT2, ANKRD30B, ANXA9, SFSWAP, SLC25A12, CPSF6, LANCL3, YES1, SENP1, IKZF2, CHID1, CCDC172, PECR, WT1, ATXN7L2, CCT3, ZNF618, SSMEM1, ESPL1, VCP, PNLIPRP3, M1AP, APOO, DEPDC7, ZNF132,
RBM39, COA1, PPP4R3A, NUDT12, ACOD1, MSANTD2, ADGRF4, PNPLA8, MLXIP, PLD4, TXNDC16, TGM6, GALNT11, COQ9, PLXND1, POU2AF1, ARMH1, AATF, EFNB2, GPALPP1, ZBTB26, TMEM205, EIF5B, MAGED2, HOOK2,
LRRC53, ADAMTS3, FZD6, UBTD1, U2AF1, OSBP2, SLC2A10, KRTAP23-1, SOWAHB, RNF20, STARD8, USP44, DHRS3, SPDL1, NRIP3, USP30, SPAG7, CCDC127, PDGFA, B3GLCT, CTTNBP2NL, HHIP, HRH4, PPARG, FANCE,
LRIT3, SACK1H, GCSAML, CSNK1D, FBH1, WIZ, CITED2, PCSK4, EEF1AKMT3, RBM10, GPD2, ENTPD4, CEACAM4, RASEF, NRBP2, DCPS, BTBD10, CCDC160, MIS18BP1, SCARB2, MAPK4, NTN3, ZNF81, NXPH1, ANKRD11,
TUBG2, VSTM4, HSBP1L1, MRAS, PRMT6, DDX56, PKP3, CLOCK, TESC, GMFB, SRP54, MIDEAS, DLG1, CPSF2, RIMKLA, SUPT6H, VCL, DYNC1LI1, ZNF280A, FZR1, ZNF213, JMY, APBA1, INTS8, YAF2,
TBC1D16, SGO1, SUGP1, SLC39A5, HTATSF1, SUCLG2, ZMYM2, GAL3ST4, EIF2S1, LRRC61, PXT1, RAB23, TM9SF4, LAD1, AHDC1, PRRG2, UBQLN2, SLC17A3, PSMC2, CNTF, PSME1, SET, TRAPPC6B, ECI2, SRPK3,
MAP2K6, GET1, COMT, EYA2, TRIM59, SLC13A5, CBLL1, ITGB1, MARCHF2, HSPA5, GUCY2C, CENPL, EEF1D, CS, ZNF875, RAP2A, RTP3, NWD2, TBCEL, CLCC1, TBL1X, SMYD3, C2CD4B, GRHL2, ZNF23,
EFCAB10, PTBP1, TAX1BP1, SECISBP2L, BRD7, FAM89A, ZNF699, TMEM74, DIRAS2, BTN3A1, SLC6A8, TSPAN1, MIA3, CCDC86, SLC39A6, DAD1, ESF1, NOSTRIN, PTGER3, KANSL2, MAP3K8, ROPN1L, IPO4, TOPORS, KIF25,
HEMK2, SMARCA4, IRF3, CATSPERZ, AMOTL2, TTF1, ZNF280D, FBXL14, CIAO1, RPAP2, SH3BP2, FAM9B, SLC67A2, STX8, RPL10A, MED15, CHERP, RTL4, ARGLU1, AARS1, BSDC1, MAP7, ZNF530, PMPCA, TP53I3
